positive regulation of response to cytokine stimulus
Sus scrofa, Gene Ontology annotations

Any process that increases the rate, frequency, or extent of a response to cytokine stimulus.

Identifier: GO:0060760
Parent terms: is a positive regulation of response to stimulus; is a regulation of response to cytokine stimulus
Regulates: positively regulates response to cytokine
Child terms with annotated genes: positive regulation of cytokine-mediated signaling pathway (38); positive regulation of response to type II interferon (3); positive regulation of response to macrophage colony-stimulating factor (2)
Aspect: biological process
Evidence codes: IEA electronic annotation; ISS sequence or structural similarity

Genes annotated directly (1):
- RIGI (RNA sensor RIG-I): involved in, IEA; ISS

Genes annotated directly: involved in, IEA (6):
DHX9, IFIH1, LRRC70, MAVS, TAF9, WNT5A

Further genes annotated to more specific terms (38):
- TICAM2 (TIR domain containing adaptor molecule 2)
- IL7 (interleukin 7)
- MMP12 (matrix metallopeptidase 12)
- CXCR4 (C-X-C motif chemokine receptor 4)
- CD74 (CD74 molecule)
- TRIM44 (tripartite motif containing 44)
- GFI1 (growth factor independent 1 transcriptional repressor)
- TXK (TXK tyrosine kinase)
- ADAM17 (ADAM metallopeptidase domain 17)
- UBE2K (ubiquitin conjugating enzyme E2 K)
- TRIM41 (tripartite motif containing 41)
- TLR4 (toll like receptor 4)
- NLRP6 (NLR family pyrin domain containing 6)
- ZBP1 (Z-DNA binding protein 1)
- GAS6 (growth arrest specific 6)
- CSF1 (colony stimulating factor 1)
- PARP9 (poly(ADP-ribose) polymerase family member 9)
- AXL (AXL receptor tyrosine kinase)
- TRAF2 (TNF receptor associated factor 2)
- TRIM56 (tripartite motif containing 56)
- C1QTNF4 (C1q and TNF related 4)
- ADAM10 (ADAM metallopeptidase domain 10)
- TRIM32 (tripartite motif containing 32)
- PARP14 (poly(ADP-ribose) polymerase family member 14)
- MMP8 (matrix metallopeptidase 8)
- NLRC5 (NLR family CARD domain containing 5)
- TLR2 (toll like receptor 2)
- TBK1 (TANK binding kinase 1)
- TREM2 (triggering receptor expressed on myeloid cells 2)
- CD40 (CD40 molecule)
- TRIM6 (tripartite motif containing 6)
- RIPK1 (receptor interacting serine/threonine kinase 1)
- STING1 (stimulator of interferon response cGAMP interactor 1)
- LAPTM5 (lysosomal protein transmembrane 5)
- CPNE1 (copine 1)
- IKBKE (inhibitor of nuclear factor kappa B kinase subunit epsilon)
- LIMK2 (LIM domain kinase 2)
- USP27X (ubiquitin specific peptidase 27 X-linked)
